outer kinetochore
Xenopus laevis, Gene Ontology annotations

The region of a kinetochore most external to centromeric DNA; this outer region mediates kinetochore-microtubule interactions.

Identifier: GO:0000940
Synonyms: condensed chromosome outer kinetochore; condensed nuclear chromosome outer kinetochore; outer kinetochore of condensed chromosome; outer kinetochore of condensed nuclear chromosome
Parent terms: is a protein-containing complex; part of kinetochore
Child terms with annotated genes: MIS12/MIND type complex (2); Ndc80 complex (6)
Aspect: cellular component
Evidence codes: IEA electronic annotation; ISS sequence or structural similarity

Genes annotated directly (5):
- ska2.L (spindle and kinetochore associated complex subunit 2 L homeolog): part of, IEA
- ska2.S (spindle and kinetochore associated complex subunit 2 S homeolog): part of, IEA
- ska3.L (spindle and kinetochore associated complex subunit 3 L homeolog): part of, IEA; ISS
- spdl1.L (spindle apparatus coiled-coil protein 1 L homeolog): part of, ISS; IEA
- spdl1.S (spindle apparatus coiled-coil protein 1 S homeolog): part of, ISS; IEA

Further genes annotated to more specific terms (8):
nuf2.S, ndc80.S, ndc80.L, nuf2.L, spc24.L, dsn1.L, spc25.L, pmf1.L
